Lung Reperfusion Injury
Rattus norvegicus, Rat Genome Database disease ontology annotations

Adverse functional, metabolic, or structural changes in ischemic tissues resulting from the restoration of blood flow to the lung, including swelling; hemorrhage; necrosis; and damage from free radicals.

Identifier: DOID:9006827
Synonyms: Lung Ischemia-Reperfusion Injury
Parent terms: is a Lung Injury; is a Reperfusion Injury
Child terms with annotated genes: Chronic Lung Allograft Dysfunction (2)
Evidence codes: IDA direct assay; IEP expression pattern; IMP mutant phenotype; ISO sequence orthology

Genes annotated directly (27):
- Trpa1 (transient receptor potential cation channel, subfamily A, member 1): treatment, IEP PMID:31267824; IEP PMID:31659953
- Hmgb1 (high mobility group box 1): IEP PMID:22115333
- Icam1 (intercellular adhesion molecule 1): treatment, IEP PMID:22503847
- Col3a1 (collagen type III alpha 1 chain): ISO PMID:34238924
- Egr1 (early growth response 1): IEP PMID:23232597 | treatment, IMP PMID:22878149
- Tlr4 (toll-like receptor 4): treatment, IEP PMID:22115333
- Col1a1 (collagen type I alpha 1 chain): ISO PMID:34238924
- Nos3 (nitric oxide synthase 3): IMP PMID:20815765; ISO PMID:25382268
- Crebbp (CREB binding lysine acetyltransferase): ameliorates, ISO PMID:34238924
- Bax (BCL2 associated X, apoptosis regulator): ameliorates, ISO PMID:34238924 | treatment, IEP PMID:23953793
- Kras (KRAS proto-oncogene, GTPase): ameliorates, ISO PMID:34238924
- Casp3 (caspase 3): treatment, IEP PMID:23953793
- Il6 (interleukin 6): ameliorates, ISO PMID:34238924
- Mmp9 (matrix metallopeptidase 9): IEP PMID:18694576
- Zfp36 (zinc finger protein 36): exacerbates, ISO PMID:34238924
- Serpine1 (serpin family E member 1): ISO PMID:17846288 | treatment, IDA PMID:11606484
- Myc (MYC proto-oncogene, bHLH transcription factor): treatment, IEP PMID:22503847
- Nqo1 (NAD(P)H quinone dehydrogenase 1): treatment, IEP PMID:21781312
- Elane (elastase, neutrophil expressed): treatment, IMP PMID:17888675
- Il1b (interleukin 1 beta): IDA PMID:23142117; IEP PMID:23122581 | ameliorates, ISO PMID:34238924
- Hmox1 (heme oxygenase 1): IEP PMID:21227458
- Il4 (interleukin 4): treatment, IDA PMID:24365768
- F2rl1 (F2R like trypsin receptor 1): treatment, IEP PMID:31659953
- Proc (protein C, inactivator of coagulation factors Va and VIIIa): treatment, ISO PMID:19782612
- Tnf (tumor necrosis factor): IMP PMID:17294835 | ameliorates, ISO PMID:34238924
- Pecam1 (platelet and endothelial cell adhesion molecule 1): IDA PMID:21781312; IEP PMID:16449942
- Bcl2 (BCL2, apoptosis regulator): treatment, IEP PMID:23953793

Further genes annotated to more specific terms (2):
Epas1, Glcci1
